Relations of Homo sapiens CRYBA2 in curated interaction databases, through Pathway Commons

CRYBA2 interacts with ANAPC11 (IntAct/BioGRID) [PMID 32296183]; ARID5A (IntAct/BioGRID) [PMID 32296183]; ATXN1 (IntAct) [PMID 32814053]; BAG6 (IntAct) [PMID 32814053]; BPIFA1 (IntAct/BioGRID) [PMID 32296183]; C10orf55 (IntAct/BioGRID) [PMID 32296183]; C22orf39 (IntAct/BioGRID) [PMID 32296183]; CALCOCO1 (IntAct/BioGRID/HPRD) [PMID 16189514]; CCDC33 (BioGRID) [PMID 32296183]; CRYBB1 (IntAct/HPRD) [PMID 17662718]; CRYBB2 (IntAct/HPRD) [PMID 17662718]; CRYBB3 (IntAct/HPRD) [PMID 17662718]; CTDSP1 (IntAct/BioGRID) [PMID 32296183]; CYSRT1 (IntAct/BioGRID) [PMID 32296183]; DNAJB6 (IntAct) [PMID 32814053]; FHL3 (IntAct/BioGRID) [PMID 32296183]; FHL5 (IntAct/BioGRID) [PMID 32296183]; FLNA (IntAct) [PMID 32814053]; HTT (IntAct) [PMID 32814053]; KLF11 (IntAct) [PMID 32814053]; KRTAP11-1 (IntAct/BioGRID) [PMID 32296183]; KRTAP13-3 (IntAct/BioGRID) [PMID 32296183]; KRTAP7-1 (IntAct/BioGRID) [PMID 32296183]; LASP1 (IntAct/BioGRID) [PMID 32296183]; NFKBID (IntAct/BioGRID) [PMID 32296183].
CRYBA2 interacts with OXER1 (IntAct/BioGRID) [PMID 32296183]; PIK3R3 (IntAct/BioGRID) [PMID 25814554]; PRR22 (BioGRID) [PMID 32296183]; RUSC1 (IntAct/BioGRID) [PMID 32296183]; SOD1 (IntAct) [PMID 32814053]; TRAF2 (IntAct/BioGRID) [PMID 32296183]; TRIP13 (IntAct/BioGRID) [PMID 19060904, 32296183]; UNKL (IntAct/BioGRID) [PMID 32296183]; VAC14 (IntAct/BioGRID) [PMID 32296183]; YPEL3 (BioGRID) [PMID 32296183].